Relations of Homo sapiens ATG16L1 in curated interaction databases, through Pathway Commons (part 1 of 2)

ATG16L1 interacts with AAGAB (BioGRID) [PMID 37689310]; ABCE1 (BioGRID) [PMID 30196744, 37689310]; ABCF2 (BioGRID) [PMID 30196744]; ABHD5 (BioGRID) [PMID 29634390]; ABI1 (BioGRID) [PMID 30196744]; ABLIM1 (BioGRID) [PMID 30196744]; ACACA (BioGRID) [PMID 37689310]; ACACB (BioGRID) [PMID 37689310]; ACAT1 (BioGRID) [PMID 30196744]; ACO2 (BioGRID) [PMID 30196744]; ACTL6A (BioGRID) [PMID 30196744]; ACTN4 (BioGRID) [PMID 30196744]; ADD2 (BioGRID) [PMID 30196744]; ADRM1 (BioGRID) [PMID 30196744]; AFG2A (IntAct/BioGRID) [PMID 20562859, 37689310]; AFG2B (BioGRID) [PMID 37689310]; AFG3L2 (BioGRID) [PMID 37689310]; AGK (BioGRID) [PMID 30196744]; AGPS (IntAct/BioGRID) [PMID 20562859]; AGTPBP1 (BioGRID) [PMID 37689310]; AHCY (BioGRID) [PMID 30196744, 37689310]; AIDA (BioGRID) [PMID 30196744]; AIMP2 (BioGRID) [PMID 30196744]; AKAP10 (BioGRID) [PMID 37689310]; AKAP13 (BioGRID) [PMID 30196744].
ATG16L1 interacts with ALB (BioGRID) [PMID 30196744]; ALDH2 (BioGRID) [PMID 30196744]; ALKBH5 (BioGRID) [PMID 30196744]; ALYREF (BioGRID) [PMID 30196744]; AMIGO2 (BioGRID) [PMID 37689310]; ANGEL1 (BioGRID) [PMID 37689310]; ANK2 (IntAct) [PMID 23392225]; ANK3 (BioGRID) [PMID 37689310]; ANKRD26P1 (BioGRID) [PMID 37689310]; ANKRD44 (BioGRID) [PMID 30196744]; ANKRD50 (BioGRID) [PMID 37689310]; ANLN (BioGRID) [PMID 31586073]; AP1AR (BioGRID) [PMID 37689310]; AP2B1 (BioGRID) [PMID 30196744, 37689310]; AP2M1 (BioGRID) [PMID 20639872, 30196744]; AP2S1 (BioGRID) [PMID 37689310]; AP3S1 (BioGRID) [PMID 30196744]; APBB2 (BioGRID) [PMID 37689310]; APC (BioGRID) [PMID 37689310]; APOOL (BioGRID) [PMID 30196744]; APP (BioGRID) [PMID 21832049]; APPL2 (BioGRID) [PMID 37689310]; ARAF (BioGRID) [PMID 30196744]; ARAP3 (BioGRID) [PMID 37689310]; ARF4 (BioGRID) [PMID 37689310].
ATG16L1 interacts with ARFGEF3 (BioGRID) [PMID 37689310]; ARHGAP15 (BioGRID) [PMID 30196744]; ARHGAP30 (BioGRID) [PMID 30196744]; ARHGAP32 (BioGRID) [PMID 37689310]; ARHGAP45 (BioGRID) [PMID 30196744]; ARHGEF16 (BioGRID) [PMID 37689310]; ARHGEF17 (BioGRID) [PMID 37689310]; ARHGEF2 (BioGRID) [PMID 30196744]; ARHGEF28 (BioGRID) [PMID 37689310]; ARHGEF40 (BioGRID) [PMID 37689310]; ARHGEF6 (BioGRID) [PMID 30196744]; ARID3A (BioGRID) [PMID 30196744]; ARL13B (BioGRID) [PMID 37689310]; ARL6IP4 (BioGRID) [PMID 30196744]; ARPC5 (BioGRID) [PMID 30196744]; ARRB2 (BioGRID) [PMID 30196744]; ASCC3 (BioGRID) [PMID 30196744, 37689310]; ASF1A (BioGRID) [PMID 30196744]; ASNS (BioGRID) [PMID 37689310]; ATF1 (BioGRID) [PMID 30196744]; ATG101 (IntAct/BioGRID) [PMID 23392225]; ATG12 (IntAct/BioGRID/HPRD) [PMID 12665549, 17353931, 20562859, 27875067, 29634390, 30196744 and 6 more]; ATG13 (IntAct/BioGRID) [PMID 23262492, 23392225, 29634390, 37689310]; ATG16L2 (BioGRID) [PMID 22082872, 30196744]; ATG2B (BioGRID) [PMID 37689310].
ATG16L1 interacts with ATG3 (IntAct/BioGRID) [PMID 20562859, 28514442, 33961781, 35271311, 37689310]; ATG5 (IntAct/DIP/BioGRID/HPRD) [PMID 12665549, 18448665, 20562859, 20639872, 22082872, 22342342 and 22 more]; ATG9A (BioGRID) [PMID 21068542, 37689310]; ATM (BioGRID) [PMID 29634390]; ATP5F1A (BioGRID) [PMID 30196744]; ATP5F1B (BioGRID) [PMID 30196744]; ATP5F1C (BioGRID) [PMID 30196744]; ATP5MF (BioGRID) [PMID 30196744]; ATRIP (BioGRID) [PMID 33961781]; AVL9 (BioGRID) [PMID 37689310]; BACH1 (BioGRID) [PMID 37689310]; BAIAP2L1 (BioGRID) [PMID 37689310]; BANF1 (BioGRID) [PMID 30196744]; BBS2 (BioGRID) [PMID 37689310]; BBS7 (BioGRID) [PMID 37689310]; BCKDK (BioGRID) [PMID 30196744]; BECN1 (IntAct) [PMID 20562859]; BICD2 (BioGRID) [PMID 37689310]; BIN3 (BioGRID) [PMID 37689310]; BLTP3A (BioGRID) [PMID 37689310]; BLTP3B (BioGRID) [PMID 37689310]; BMPR1B (BIND) [PMID 15761153]; BNIP2 (BioGRID) [PMID 37689310]; BRD9 (BioGRID) [PMID 30196744]; BRI3BP (BioGRID) [PMID 30196744].
ATG16L1 interacts with BSDC1 (BioGRID) [PMID 37689310]; BTF3 (BioGRID) [PMID 30196744]; BYSL (BioGRID) [PMID 30196744]; C1orf35 (BioGRID) [PMID 30196744]; C3 (BioGRID) [PMID 30293775]; C9orf72 (BioGRID) [PMID 37689310]; CAAP1 (BioGRID) [PMID 30196744]; CACTIN (BioGRID) [PMID 30196744]; CACYBP (BioGRID) [PMID 30196744]; CALCOCO1 (BioGRID) [PMID 33961781]; CALCOCO2 (BioGRID) [PMID 30853401]; CALU (BioGRID) [PMID 30196744]; CAMK2D (BioGRID) [PMID 30196744]; CAPZA1 (BioGRID) [PMID 37689310]; CAPZA2 (BioGRID) [PMID 37689310]; CARS1 (BioGRID) [PMID 30196744]; CASP1 (IntAct) [PMID 24553140]; CASP3 (IntAct) [PMID 24553140]; CASP6 (IntAct) [PMID 24553140]; CAV1 (BioGRID) [PMID 37689310]; CAV2 (BioGRID) [PMID 37689310]; CAVIN1 (BioGRID) [PMID 37689310]; CBLN4 (BioGRID) [PMID 30196744]; CBX3 (BioGRID) [PMID 30196744]; CBX5 (BioGRID) [PMID 30196744].
ATG16L1 interacts with CC2D1A (BioGRID) [PMID 37689310]; CCAR1 (BioGRID) [PMID 30196744]; CCDC102A (BioGRID) [PMID 37689310]; CCDC102B (BioGRID) [PMID 37689310]; CCDC12 (BioGRID) [PMID 30196744]; CCDC124 (BioGRID) [PMID 30196744]; CCDC14 (BioGRID) [PMID 37689310]; CCDC168 (BioGRID) [PMID 37689310]; CCDC22 (BioGRID) [PMID 37689310]; CCDC43 (BioGRID) [PMID 30196744]; CCDC47 (BioGRID) [PMID 30196744]; CCDC6 (BioGRID) [PMID 37689310]; CCDC77 (BioGRID) [PMID 37689310]; CCDC85C (BioGRID) [PMID 37689310]; CCDC88A (BioGRID) [PMID 37689310]; CCDC9 (BioGRID) [PMID 30196744, 37689310]; CCHCR1 (BioGRID) [PMID 33961781]; CCNK (BioGRID) [PMID 30196744]; CCP110 (BioGRID) [PMID 37689310]; CCSER2 (BioGRID) [PMID 37689310]; CCT2 (IntAct/BioGRID) [PMID 20562859, 33961781]; CCT3 (IntAct/BioGRID) [PMID 20562859, 30196744]; CCT5 (BioGRID) [PMID 37689310]; CCT6B (BioGRID) [PMID 30196744]; CCT7 (IntAct/BioGRID) [PMID 20562859, 30196744].
ATG16L1 interacts with CCT8 (BioGRID) [PMID 30196744]; CCZ1 (BioGRID) [PMID 37689310]; CCZ1B (BioGRID) [PMID 37689310]; CD22 (BioGRID) [PMID 30196744]; CD79A (BioGRID) [PMID 30196744]; CD79B (BioGRID) [PMID 30196744]; CDC37 (BioGRID) [PMID 35831314]; CDC42BPG (BioGRID) [PMID 33961781, 37689310]; CDCA3 (BioGRID) [PMID 37689310]; CDK12 (BioGRID) [PMID 30196744]; CDK5RAP2 (BioGRID) [PMID 37689310]; CDK5RAP3 (BioGRID) [PMID 30196744]; CDK9 (BioGRID) [PMID 30196744]; CDKN2AIP (BioGRID) [PMID 30196744]; CENPH (BioGRID) [PMID 37689310]; CENPQ (BioGRID) [PMID 33961781]; CEP131 (BioGRID) [PMID 37689310]; CEP152 (BioGRID) [PMID 37689310]; CEP170 (BioGRID) [PMID 30196744]; CEP192 (BioGRID) [PMID 37689310]; CEP250 (BioGRID) [PMID 37689310]; CEP350 (BioGRID) [PMID 37689310]; CEP44 (BioGRID) [PMID 37689310]; CEP55 (BioGRID) [PMID 37689310]; CEP63 (BioGRID) [PMID 37689310].
ATG16L1 interacts with CEP78 (BioGRID) [PMID 37689310]; CEP85 (BioGRID) [PMID 37689310]; CEP89 (BioGRID) [PMID 37689310]; CEP95 (BioGRID) [PMID 37689310]; CEP97 (BioGRID) [PMID 37689310]; CFAP20 (BioGRID) [PMID 30196744]; CHTOP (BioGRID) [PMID 30196744]; CIR1 (BioGRID) [PMID 30196744]; CKAP4 (BioGRID) [PMID 30196744]; CKAP5 (BioGRID) [PMID 30196744]; CLASP2 (BioGRID) [PMID 30196744]; CLASRP (BioGRID) [PMID 30196744]; CLIC1 (BioGRID) [PMID 30196744]; CLINT1 (BioGRID) [PMID 30196744]; CLK2 (BioGRID) [PMID 30196744]; CLTA (BioGRID) [PMID 30196744]; CLTC (BioGRID) [PMID 20639872, 29360461, 30196744]; CNOT10 (BioGRID) [PMID 37689310]; CNOT11 (BioGRID) [PMID 30196744]; CNOT3 (BioGRID) [PMID 37689310]; CNOT9 (BioGRID) [PMID 30196744]; CNTRL (BioGRID) [PMID 37689310]; COBLL1 (BioGRID) [PMID 37689310]; COIL (BioGRID) [PMID 30196744]; COLEC12 (IntAct/BioGRID) [PMID 28514442].
ATG16L1 interacts with COPA (BioGRID) [PMID 30196744]; CORO2A (BioGRID) [PMID 30196744]; CORO7 (BioGRID) [PMID 30196744]; CPSF2 (BioGRID) [PMID 30196744]; CPSF3 (BioGRID) [PMID 30196744]; CPSF4 (BioGRID) [PMID 30196744]; CPT1A (BioGRID) [PMID 30196744]; CRACR2A (BioGRID) [PMID 37689310]; CRIPT (BioGRID) [PMID 30196744]; CRYAA (BioGRID) [PMID 24453475]; CRYBG3 (BioGRID) [PMID 37689310]; CS (BioGRID) [PMID 30196744]; CSK (BioGRID) [PMID 30196744]; CSNK1A1 (BioGRID) [PMID 30196744]; CSNK2A1 (BioGRID) [PMID 26083323, 30196744]; CSNK2A2 (BioGRID) [PMID 26083323, 30196744]; CSNK2B (BioGRID) [PMID 30196744]; CSPP1 (BioGRID) [PMID 37689310]; CSTF1 (BioGRID) [PMID 30196744]; CSTF2 (BioGRID) [PMID 30196744]; CSTF2T (BioGRID) [PMID 30196744]; CSTF3 (BioGRID) [PMID 30196744]; CSTPP1 (BioGRID) [PMID 37689310]; CTNNA1 (BioGRID) [PMID 37689310]; CTNNBL1 (BioGRID) [PMID 30196744].
ATG16L1 interacts with CTNND1 (BioGRID) [PMID 37689310]; CWC15 (BioGRID) [PMID 30196744]; CWC22 (BioGRID) [PMID 30196744]; CWC27 (BioGRID) [PMID 30196744]; CWF19L1 (BioGRID) [PMID 30196744]; CWF19L2 (BioGRID) [PMID 30196744]; CXADR (BioGRID) [PMID 37689310]; CYC1 (BioGRID) [PMID 30196744]; CYFIP1 (BioGRID) [PMID 37689310]; CYFIP2 (BioGRID) [PMID 30196744]; DARS1 (BioGRID) [PMID 37689310]; DBNL (BioGRID) [PMID 30196744]; DBT (BioGRID) [PMID 30196744]; DDB1 (BioGRID) [PMID 30196744]; DDRGK1 (BioGRID) [PMID 30196744]; DDX1 (BioGRID) [PMID 30196744]; DDX39A (BioGRID) [PMID 30196744]; DDX39B (BioGRID) [PMID 30196744]; DDX42 (BioGRID) [PMID 30196744]; DDX54 (BioGRID) [PMID 30196744]; DDX55 (BioGRID) [PMID 30196744]; DDX56 (BioGRID) [PMID 30196744]; DECR1 (BioGRID) [PMID 30196744]; DEDD2 (IntAct/BioGRID) [PMID 23376921, 27273576]; DEF6 (BioGRID) [PMID 30196744].
ATG16L1 interacts with DENND4A (BioGRID) [PMID 37689310]; DENND4C (BioGRID) [PMID 37689310]; DENND5B (BioGRID) [PMID 37689310]; DENR (BioGRID) [PMID 30196744]; DEPDC1B (BioGRID) [PMID 37689310]; DET1 (BioGRID) [PMID 37689310]; DHPS (BioGRID) [PMID 37689310]; DHRS2 (BioGRID) [PMID 37689310]; DHX32 (BioGRID) [PMID 37689310]; DHX9 (BioGRID) [PMID 30196744]; DIAPH3 (BioGRID) [PMID 37689310]; DIP2A (BioGRID) [PMID 37689310]; DIP2B (BioGRID) [PMID 30196744]; DIS3 (BioGRID) [PMID 30196744]; DIXDC1 (BioGRID) [PMID 37689310]; DLG5 (BioGRID) [PMID 37689310]; DMTN (BioGRID) [PMID 37689310]; DNAJA1 (BioGRID) [PMID 30196744]; DNAJA2 (BioGRID) [PMID 30196744]; DNAJA3 (BioGRID) [PMID 30196744]; DNAJB1 (BioGRID) [PMID 30196744]; DNAJB11 (BioGRID) [PMID 30196744]; DNAJB6 (BioGRID) [PMID 30196744]; DNAJC2 (BioGRID) [PMID 30196744]; DNAJC9 (BioGRID) [PMID 30196744].
ATG16L1 interacts with DNM2 (BioGRID) [PMID 30196744]; DNMBP (BioGRID) [PMID 37689310]; DNMT1 (BioGRID) [PMID 30196744]; DOCK2 (BioGRID) [PMID 30196744]; DOK1 (BioGRID) [PMID 37689310]; DPM1 (BioGRID) [PMID 30196744]; DRG1 (BioGRID) [PMID 30196744]; DTX3L (BioGRID) [PMID 37689310]; DVL1 (BioGRID) [PMID 37689310]; DVL2 (BioGRID) [PMID 25825496, 29634390, 34299191]; DYNLL1 (BioGRID) [PMID 30196744, 37689310]; ECD (BioGRID) [PMID 37689310]; EDEM1 (BioGRID) [PMID 32423001]; EDF1 (BioGRID) [PMID 30196744]; EEF1D (BioGRID) [PMID 30196744]; EEF1G (BioGRID) [PMID 30196744]; EEF2 (BioGRID) [PMID 30196744]; EEFSEC (BioGRID) [PMID 30196744]; EFHD2 (BioGRID) [PMID 30196744]; EFR3A (BioGRID) [PMID 30196744, 37689310]; EGFR (BioGRID) [PMID 37689310]; EIF1B (BioGRID) [PMID 30196744]; EIF2A (BioGRID) [PMID 30196744]; EIF2B1 (BioGRID) [PMID 30196744]; EIF2B2 (BioGRID) [PMID 30196744].
ATG16L1 interacts with EIF2B4 (BioGRID) [PMID 30196744]; EIF2B5 (BioGRID) [PMID 30196744]; EIF2D (BioGRID) [PMID 30196744]; EIF3A (BioGRID) [PMID 30196744]; EIF3B (BioGRID) [PMID 30196744]; EIF3C (BioGRID) [PMID 30196744]; EIF3D (BioGRID) [PMID 30196744, 37689310]; EIF3E (BioGRID) [PMID 30196744, 37689310]; EIF3F (BioGRID) [PMID 30196744]; EIF3H (BioGRID) [PMID 30196744]; EIF3I (BioGRID) [PMID 30196744]; EIF3L (BioGRID) [PMID 30196744, 37689310]; EIF3M (BioGRID) [PMID 30196744]; EIF4B (BioGRID) [PMID 30196744]; EIF4G2 (BioGRID) [PMID 30196744]; EIF5 (BioGRID) [PMID 30196744]; EIF5A (BioGRID) [PMID 30196744]; EIF6 (BioGRID) [PMID 30196744]; ELAVL1 (BioGRID) [PMID 19322201, 29634390, 30317574]; ELFN1 (BioGRID) [PMID 37689310]; ELFN2 (BioGRID) [PMID 37689310]; ELMO1 (BioGRID) [PMID 30196744]; ELOB (BioGRID) [PMID 30196744]; ELOC (BioGRID) [PMID 30196744]; ELP1 (BioGRID) [PMID 30196744].
ATG16L1 interacts with EMG1 (BioGRID) [PMID 30196744]; EML4 (BioGRID) [PMID 30196744, 33961781]; ENDOD1 (BioGRID) [PMID 37689310]; ENO1 (BioGRID) [PMID 30196744]; ENTR1 (BioGRID) [PMID 37689310]; EPHA2 (BioGRID) [PMID 37689310]; EPS15L1 (BioGRID) [PMID 30196744]; ERBIN (BioGRID) [PMID 37689310]; ERC1 (BioGRID) [PMID 33961781]; ERCC6L (BioGRID) [PMID 37689310]; ESR2 (BioGRID) [PMID 36223738]; EVA1A (BioGRID) [PMID 27490928]; EVL (BioGRID) [PMID 30196744]; EWSR1 (BioGRID) [PMID 30196744]; EXOC1 (BioGRID) [PMID 37689310]; EXOC3 (BioGRID) [PMID 37689310]; EXOC4 (BioGRID) [PMID 30196744, 37689310]; EXOC5 (BioGRID) [PMID 37689310]; EXOSC1 (BioGRID) [PMID 30196744]; EXOSC4 (BioGRID) [PMID 30196744]; EXOSC7 (BioGRID) [PMID 30196744]; EZR (BioGRID) [PMID 30196744]; FAM120A (BioGRID) [PMID 30196744]; FAM131B (BioGRID) [PMID 37689310]; FAM133B (BioGRID) [PMID 30196744].
ATG16L1 interacts with FAM135A (BioGRID) [PMID 37689310]; FAM171B (BioGRID) [PMID 37689310]; FAM193A (BioGRID) [PMID 37689310]; FAM32A (BioGRID) [PMID 30196744]; FAM98B (BioGRID) [PMID 30196744]; FARSA (BioGRID) [PMID 30196744]; FARSB (BioGRID) [PMID 30196744]; FAU (BioGRID) [PMID 30196744]; FCGRT (BioGRID) [PMID 20639872]; FCRLA (BioGRID) [PMID 30196744]; FERMT3 (BioGRID) [PMID 30196744]; FHIP1A (BioGRID) [PMID 37689310]; FHIP2A (BioGRID) [PMID 37689310]; FIP1L1 (BioGRID) [PMID 30196744]; FKBP15 (BioGRID) [PMID 30196744]; FKBP3 (BioGRID) [PMID 30196744]; FLII (BioGRID) [PMID 37689310]; FLNA (BioGRID) [PMID 37689310]; FMNL1 (BioGRID) [PMID 30196744]; FMR1 (BioGRID) [PMID 30196744]; FNBP4 (BioGRID) [PMID 30196744]; FSCN1 (BioGRID) [PMID 37689310]; FTSJ3 (BioGRID) [PMID 30196744]; FUS (BioGRID) [PMID 30196744]; FXR1 (BioGRID) [PMID 30196744].
ATG16L1 interacts with FYN (IntAct) [PMID 31413325]; FYTTD1 (BioGRID) [PMID 30196744]; G3BP2 (BioGRID) [PMID 30196744]; GABARAP (IntAct) [PMID 20562859]; GABARAPL1 (IntAct) [PMID 20562859]; GABARAPL2 (IntAct) [PMID 20562859]; GAN (IntAct/BioGRID) [PMID 20562859, 30770803]; GAPDH (BioGRID) [PMID 37689310]; GATAD2A (BioGRID) [PMID 30196744]; GCC2 (BioGRID) [PMID 37689310]; GCN1 (BioGRID) [PMID 30196744]; GEMIN5 (BioGRID) [PMID 30196744]; GGA2 (BioGRID) [PMID 37689310]; GIGYF1 (BioGRID) [PMID 37689310]; GIT2 (BioGRID) [PMID 30196744]; GJA1 (BioGRID) [PMID 24705551]; GJB1 (BioGRID) [PMID 24705551]; GJB2 (BioGRID) [PMID 24705551]; GLG1 (BioGRID) [PMID 30196744]; GLI2 (BioGRID) [PMID 37689310]; GMIP (BioGRID) [PMID 30196744]; GNAI3 (BioGRID) [PMID 30196744]; GNB1 (BioGRID) [PMID 30196744]; GNB2 (BioGRID) [PMID 30196744]; GOLGA2 (BioGRID) [PMID 30196744].
ATG16L1 interacts with GOLGA3 (BioGRID) [PMID 37689310]; GOLGB1 (BioGRID) [PMID 37689310]; GPATCH8 (BioGRID) [PMID 30196744]; GPKOW (BioGRID) [PMID 30196744]; GPRC5A (BioGRID) [PMID 37689310]; GRB2 (BioGRID) [PMID 30196744]; GRIPAP1 (BioGRID) [PMID 37689310]; GRK5 (BioGRID) [PMID 30196744]; GRN (BioGRID) [PMID 30196744]; GRWD1 (BioGRID) [PMID 30196744]; GTF2F2 (BioGRID) [PMID 30196744]; GTF2H2 (BioGRID) [PMID 30196744]; GTPBP1 (BioGRID) [PMID 30196744]; H1-5 (BioGRID) [PMID 30196744]; H2AC21 (BioGRID) [PMID 30196744]; H2AX (BioGRID) [PMID 30196744]; HACD3 (BioGRID) [PMID 30196744, 37689310]; HCFC1 (BioGRID) [PMID 30196744]; HCLS1 (BioGRID) [PMID 30196744]; HDAC1 (BioGRID) [PMID 30196744]; HDAC2 (BioGRID) [PMID 29634390, 30196744]; HDLBP (BioGRID) [PMID 30196744]; HELZ2 (BioGRID) [PMID 30196744]; HERC1 (BioGRID) [PMID 37689310]; HEXA (BioGRID) [PMID 35831314].
ATG16L1 interacts with HEXIM1 (BioGRID) [PMID 30196744]; HIP1 (BioGRID) [PMID 37689310]; HMGA1 (BioGRID) [PMID 30196744]; HMGN1 (BioGRID) [PMID 30196744]; HMGN2 (BioGRID) [PMID 30196744]; HNRNPA0 (BioGRID) [PMID 30196744]; HNRNPA1 (BioGRID) [PMID 30196744]; HNRNPA2B1 (IntAct/BioGRID) [PMID 20562859, 30196744]; HNRNPAB (BioGRID) [PMID 30196744]; HNRNPD (BioGRID) [PMID 30196744]; HNRNPDL (BioGRID) [PMID 30196744]; HNRNPUL1 (BioGRID) [PMID 30196744]; HOMER1 (BioGRID) [PMID 33961781]; HPS4 (BioGRID) [PMID 37689310]; HSD17B10 (BioGRID) [PMID 30196744]; HSD17B12 (BioGRID) [PMID 30196744]; HSP90AA1 (BioGRID) [PMID 30196744, 35831314]; HSP90AB1 (BioGRID) [PMID 30196744, 35831314]; HSP90B1 (BioGRID) [PMID 30196744, 37689310]; HSPA4 (BioGRID) [PMID 20639872, 30196744]; HSPA9 (BioGRID) [PMID 30196744]; HSPD1 (BioGRID) [PMID 30196744]; HSPE1 (BioGRID) [PMID 30196744]; HTT (IntAct) [PMID 20417604]; HVCN1 (BioGRID) [PMID 30196744].
ATG16L1 interacts with IFIT1 (BioGRID) [PMID 37689310]; IFT20 (BioGRID) [PMID 33910006, 37689310]; IFT57 (BioGRID) [PMID 37689310]; IGF2R (BioGRID) [PMID 37689310]; IK (BioGRID) [PMID 30196744]; IKBIP (IntAct/BioGRID) [PMID 28514442]; IKBKG (IntAct/DIP/BioGRID) [PMID 14743216, 29634390]; IKZF1 (BioGRID) [PMID 30196744]; IKZF3 (BioGRID) [PMID 30196744]; IL10RB (BioGRID) [PMID 35311452]; ILDR2 (BioGRID) [PMID 37689310]; ILF2 (BioGRID) [PMID 30196744]; IMMT (BioGRID) [PMID 30196744]; IMPDH2 (BioGRID) [PMID 30196744]; INPP5D (BioGRID) [PMID 30196744]; INPPL1 (BioGRID) [PMID 37689310]; IPO11 (BioGRID) [PMID 37689310]; IPO4 (BioGRID) [PMID 37689310]; IPO5 (BioGRID) [PMID 37689310]; IPO7 (BioGRID) [PMID 37689310]; IPO8 (BioGRID) [PMID 37689310]; IPO9 (BioGRID) [PMID 37689310]; IRGM (BioGRID) [PMID 25891078]; IRS1 (BioGRID) [PMID 37689310]; ISY1 (BioGRID) [PMID 30196744].
ATG16L1 interacts with ITGB5 (BioGRID) [PMID 37689310]; ITPR1 (BioGRID) [PMID 30196744]; ITPR2 (BioGRID) [PMID 30196744]; ITPR3 (BioGRID) [PMID 30196744]; ITSN2 (BioGRID) [PMID 30196744]; JMJD6 (BioGRID) [PMID 29634390]; JUP (BioGRID) [PMID 37689310]; KATNIP (BioGRID) [PMID 37689310]; KAZN (BioGRID) [PMID 33961781]; KCTD10 (BioGRID) [PMID 31280863]; KDM1A (BioGRID) [PMID 29634390, 30196744]; KEAP1 (BioGRID) [PMID 37689310]; KHDRBS1 (BioGRID) [PMID 30196744]; KIAA0586 (BioGRID) [PMID 37689310]; KIAA0753 (BioGRID) [PMID 37689310]; KIAA1217 (BioGRID) [PMID 37689310]; KIF14 (BioGRID) [PMID 37689310]; KIF15 (BioGRID) [PMID 37689310]; KIF16B (BioGRID) [PMID 37689310]; KIF3A (BioGRID) [PMID 37689310]; KIF7 (BioGRID) [PMID 37689310]; KIFBP (BioGRID) [PMID 37689310]; KIFC1 (BioGRID) [PMID 33961781]; KIRREL1 (BioGRID) [PMID 37689310]; KLC3 (BioGRID) [PMID 33961781].
ATG16L1 interacts with KNL1 (BioGRID) [PMID 37689310]; KPNA3 (BioGRID) [PMID 30196744]; KPNB1 (BioGRID) [PMID 37689310]; KRAS (BioGRID) [PMID 30196744]; KRT222 (BioGRID) [PMID 33961781]; KRT23 (BioGRID) [PMID 33961781]; KRT27 (BioGRID) [PMID 33961781]; KRT37 (BioGRID) [PMID 33961781]; KRT38 (BioGRID) [PMID 33961781]; KTN1 (BioGRID) [PMID 30196744]; KXD1 (BioGRID) [PMID 33961781, 37689310]; LAMTOR1 (BioGRID) [PMID 37689310]; LANCL2 (BioGRID) [PMID 30196744]; LARP1 (BioGRID) [PMID 30196744]; LARS1 (BioGRID) [PMID 30196744]; LASP1 (BioGRID) [PMID 30196744]; LAT2 (BioGRID) [PMID 37689310]; LCP1 (BioGRID) [PMID 30196744]; LDHA (BioGRID) [PMID 30196744]; LDHB (BioGRID) [PMID 37689310]; LEMD3 (BioGRID) [PMID 30196744]; LGALS1 (BioGRID) [PMID 37689310]; LGALS9 (BioGRID) [PMID 30196744]; LIMA1 (BioGRID) [PMID 30196744]; LIMD2 (BioGRID) [PMID 30196744].
ATG16L1 interacts with LMNB1 (BioGRID) [PMID 30196744]; LMTK2 (BioGRID) [PMID 37689310]; LNPEP (BioGRID) [PMID 37689310]; LRCH3 (BioGRID) [PMID 30196744]; LRP8 (BioGRID) [PMID 37689310]; LRRC7 (BioGRID) [PMID 37689310]; LRRFIP2 (BioGRID) [PMID 30196744]; LSM14A (BioGRID) [PMID 30196744]; LSR (BioGRID) [PMID 37689310]; LTV1 (BioGRID) [PMID 30196744, 37689310]; LYN (BioGRID) [PMID 30196744]; LZTS2 (BioGRID) [PMID 37689310]; MAGEB2 (BioGRID) [PMID 37689310]; MAGED1 (BioGRID) [PMID 37689310]; MANF (BioGRID) [PMID 30196744]; MAP1LC3B (IntAct/BioGRID) [PMID 20562859, 23392225, 27875067, 31006538]; MAP1LC3C (IntAct/BioGRID) [PMID 20562859]; MAP2K7 (BioGRID) [PMID 30196744]; MAP4 (BioGRID) [PMID 30196744]; MAPK3 (BioGRID) [PMID 35831314]; MAPT (BioGRID) [PMID 37689310]; MARK2 (BioGRID) [PMID 30196744]; MARS1 (BioGRID) [PMID 30196744]; MAT2A (BioGRID) [PMID 30196744]; MATR3 (BioGRID) [PMID 30196744].
ATG16L1 interacts with MB21D2 (BioGRID) [PMID 37689310]; MBNL1 (BioGRID) [PMID 30196744]; MCM3 (BioGRID) [PMID 30196744]; MCM5 (BioGRID) [PMID 30196744]; MCTS1 (BioGRID) [PMID 30196744]; MED1 (BioGRID) [PMID 30196744]; MED10 (BioGRID) [PMID 30196744]; MED15 (BioGRID) [PMID 30196744]; MED16 (BioGRID) [PMID 30196744]; MED17 (BioGRID) [PMID 30196744]; MED20 (BioGRID) [PMID 30196744]; MED21 (BioGRID) [PMID 30196744]; MED22 (BioGRID) [PMID 30196744]; MED24 (BioGRID) [PMID 30196744]; MED27 (BioGRID) [PMID 30196744]; MED29 (BioGRID) [PMID 30196744]; MED30 (BioGRID) [PMID 30196744]; MED4 (BioGRID) [PMID 30196744]; MED6 (BioGRID) [PMID 30196744]; MED7 (BioGRID) [PMID 30196744]; MED8 (BioGRID) [PMID 30196744]; MEFV (BioGRID) [PMID 26347139]; MEPCE (BioGRID) [PMID 30196744]; METAP1 (BioGRID) [PMID 30196744]; METAP2 (BioGRID) [PMID 30196744].
ATG16L1 interacts with MICAL1 (BioGRID) [PMID 30196744]; MICALL2 (BioGRID) [PMID 37689310]; MIS18A (BioGRID) [PMID 33961781]; MITF (BioGRID) [PMID 37689310]; MOB4 (BioGRID) [PMID 30196744]; MOGS (BioGRID) [PMID 30196744]; MON2 (BioGRID) [PMID 37689310]; MOV10 (BioGRID) [PMID 22658674]; MPHOSPH8 (BioGRID) [PMID 30196744]; MPRIP (BioGRID) [PMID 30196744]; MRC2 (BioGRID) [PMID 37689310]; MRPL14 (BioGRID) [PMID 30196744]; MRPL22 (BioGRID) [PMID 30196744]; MRPL48 (BioGRID) [PMID 30196744]; MRPS22 (BioGRID) [PMID 30196744]; MRPS23 (BioGRID) [PMID 30196744]; MRPS9 (BioGRID) [PMID 30196744]; MRRF (BioGRID) [PMID 30196744]; MS4A1 (BioGRID) [PMID 30196744]; MSN (BioGRID) [PMID 30196744]; MSRB3 (BioGRID) [PMID 37689310]; MTA2 (BioGRID) [PMID 30196744]; MTCL1 (BioGRID) [PMID 37689310]; MTPAP (BioGRID) [PMID 30196744]; MTR (BioGRID) [PMID 37689310].